Organism: Homo sapiens
Source: Enrichr library Rare Diseases GeneRIF ARCHS4 Predictions
Set type: genes associated with a disease
Resource: https://www.ncbi.nlm.nih.gov/gene/about-generif

Genes (200):
DST, TMEM107, ABC7-42418200C9.1, CSKMT, ARHGAP21, LRIG3, KLF17P1, HNRNPA1P54, VN2R1P, RP11-701H24.9, TAF1D, UST, RBMX, DPP9, FEM1B, RNF150, H4C16, DDAH2, CADM1, DBP, ARHGEF12, RNF152, PLAG1, EVI5, DDX39B,
HINT3, ARGFXP1, MGP, ZNF354B, RABGGTB, MYEF2, CYP4Z1, KIF3B, ADCY9, CLASP1, MKLN1, USP33, CPLANE1, KLLN, NDUFS7, BLTP3A, LAMA2, GTF2IRD2, PIK3C2A, XYLT2, DOCK7, AC067940.1, ADAMTS7, ZMYM2, NEO1,
GFOD1, PLEKHA5, BMPR1A, ZCCHC14, TEAD1, EPB41L5, RBFOX2, ZNF75A, MSANTD3-TMEFF1, COL5A2, MAGI1, UCHL1, KCNMB4, MARVELD2, POLR3A, SHF, PPP1R26P4, UBN2, KATNAL1, GREB1L, NOP56, TMEM263, KIAA1328, RAX, RTL1,
MAPK9, TRIO, CDH2, GAN, MTRNR2L3, RAB12, FZD3, PTPRS, CCAR1, SMARCA1, SCAND3, WDR31, DNAJB5P1, ZNF578, ZNF638, P4HA1, FNDC3A, CT45A11P, DYNC2H1, MGA, RPS2P45, NCKAP1, CASK, WDFY3, ASCC3,
ARHGAP12, MYH10, TRPS1, LIFR, PLEKHA1, DYNC1H1, SNHG32, TENM3, FARP1, CTC1, COL11A1, SLC38A6, SETP5, S1PR3, C19orf48P, LNPK, ARHGAP5, TCAF1, UGGT2, IREB2, ZNF462, DAW1, HACD3, ANKRD50, CEP170,
SIAE, FMR1, CLOCK, MYO10, PANK3, GMFB, EXOC6B, TNPO1, FSIP2, ERCC6, RHOBTB3, FNBP1L, GPATCH2, MXRA7, BOC, H4C2, TTC3, PCDHGA1, PHACTR2, TAOK1, SENP2, CCNL1, H4C5, WNT3, MAGED4,
ZNF302, VLDLR, SLC4A8, CAMSAP2, ROBO1, DCHS1, TNKS, AC004386.4, DACT3, ADGRA3, UBAP2, FCGR2A, EMX2, ITSN1, SACK1A, PTPRG, TXNDC16, DENND2A, WBP1, RPS3AP46, PARD3, C12orf57, BROX, RP11-354K4.1, NAV1,
RPSAP48, MPDZ, PRKCI, RP11-38O23.4, FAT4, LAMB1, WDR74, GNPTAB, SHPRH, AFDN, WDR72, AFF4, PAQR5, ZFYVE9, EIF4A2, PDGFRA, CACNA2D1, FKBP9, GNL3, TUSC3, ADRB1, KDM5B, LRP6, CDC5L, RABGAP1

Gene set: Segmental vertebral anomalies
